# Phosphatidylserines

Organism: Homo sapiens
Source: Harmonizome dataset CTD Gene-Chemical Interactions
Set type: chemical
Association: gene-chemical associations by manual literature curation
Measurement: association by literature curation

Genes (9):
- ANXA5 (annexin A5)
- ATP8B1 (ATPase phospholipid transporting 8B1)
- CYP3A4 (cytochrome P450 family 3 subfamily A member 4)
- F2 (coagulation factor II, thrombin)
- PRKCA (protein kinase C alpha)
- PRKCB (protein kinase C beta)
- PTEN (phosphatase and tensin homolog)
- SMPD3 (sphingomyelin phosphodiesterase 3)
- TXN (thioredoxin)

Link: http://ctdbase.org/detail.go?type=chem&acc=D010718
